Organism: Macaca mulatta
Source: Gene Ontology annotations
Aspect: biological process
Further genes annotated only to more specific terms: 645
Evidence codes: IEA electronic annotation

Genes annotated directly: involved in, IEA (17):
- AGER (advanced glycosylation end-product specific receptor)
- ARG2 (arginase 2)
- BMP4 (bone morphogenetic protein 4)
- CARTPT (CART prepropeptide)
- CIDEA (cell death inducing DFFA like effector a)
- IFNB1 (interferon beta 1)
- INHA (inhibin subunit alpha)
- ITCH (itchy E3 ubiquitin protein ligase)
- KAT8 (lysine acetyltransferase 8)
- KNG1 (kininogen 1)
- LDLR (low density lipoprotein receptor)
- OVOL2 (ovo like zinc finger 2)
- OVOL3 (ovo like zinc finger 3)
- PDCD1 (programmed cell death 1)
- PPARG (peroxisome proliferator activated receptor gamma)
- PTEN (phosphatase and tensin homolog)
- ZFPM1 (zinc finger protein, FOG family member 1)

GO term: negative regulation of multicellular organismal process
Any process that stops, prevents, or reduces the frequency, rate or extent of an organismal process, the processes pertinent to the function of an organism above the cellular level; includes the integrated processes of tissues and organs.
Identifier: GO:0051241
Synonyms: down regulation of multicellular organismal process; down-regulation of multicellular organismal process; downregulation of multicellular organismal process
Parent terms: is a negative regulation of biological process; is a regulation of multicellular organismal process
Regulates: negatively regulates multicellular organismal process
Child terms with annotated genes: negative regulation of cytokine production (193); negative regulation of Wnt signaling pathway involved in heart development (1); negative regulation of epithelial cell migration (11); negative regulation of epithelial to mesenchymal transition (31); negative regulation of very-low-density lipoprotein particle remodeling (4); negative regulation of lipoprotein particle clearance (8); negative regulation of muscle hypertrophy (9); negative regulation of muscle adaptation (3); negative regulation of ossification (30); negative regulation of nervous system process (5); negative regulation of gonadotropin secretion (3); negative regulation of mammary gland epithelial cell proliferation (4); negative regulation of tissue remodeling (16); negative regulation of plasma lipoprotein oxidation (2); negative regulation of multicellular organism growth (1); negative regulation of hair cycle (1); negative regulation of keratinocyte differentiation (4); negative regulation of vasoconstriction (8); negative regulation of muscle contraction (10); negative regulation of embryonic development (1); negative regulation of photoreceptor cell differentiation (3); negative regulation of organ growth (7); negative regulation of behavior (2); negative regulation of muscle organ development (5); negative regulation of coagulation (38); negative regulation of cell activation (133); negative regulation of corticotropin secretion (1); negative regulation of hair follicle development (2); negative regulation of nervous system development (47); negative regulation of respiratory burst involved in inflammatory response (2); negative regulation of digestive system process (11); negative regulation of epithelial cell proliferation involved in prostate gland development (1); negative regulation of cartilage development (14); negative regulation of branching involved in lung morphogenesis (1); negative regulation of adiponectin secretion (3); negative regulation of mesenchymal cell proliferation involved in ureter development (1); negative regulation of kidney development (4); negative regulation of branching involved in ureteric bud morphogenesis (2); negative regulation of cold-induced thermogenesis (35); negative regulation of amyloid-beta clearance (5); negative regulation of relaxation of muscle (4); negative regulation of trophoblast cell migration (6); negative regulation of vasculature development (79); negative regulation of stem cell population maintenance (3); negative regulation of sperm capacitation (1); negative regulation of lens fiber cell differentiation (5); negative regulation of bone development (2); negative regulation of blood circulation (8); negative regulation of hemopoiesis (57); negative regulation of adipose tissue development (4); negative regulation of cardiocyte differentiation (8); negative regulation of gonad development (3); negative regulation of determination of dorsal identity (2); negative regulation of ureter smooth muscle cell differentiation (1); negative regulation of type B pancreatic cell development (3); negative regulation of renal albumin absorption (1); negative regulation of mesenchymal cell proliferation involved in lung development (1); negative regulation of steroid hormone secretion (3)
